Organism: Homo sapiens
Source: ChEA3 tissue library, fibroblast
Content: genes co-expressed with the factor in samples of this tissue

Co-expressed genes (300):
SLC25A48, ZNF66, CD3G, OPRK1, CELF5, CDKL1, GPR35, LMO3, MSX1, ALG14, FOXB1, RPS3AP46, HNF1B, RHD, PPIL6, CTD-2062F14.2, PPIAL4G, DPP6, ZNF688, MPZL3, MIR9-1HG, SFI1, CELF4, ATP8A2, EMX2,
GPLD1, FAM110D, NOVA1, ABC7-42418200C9.1, USF1, MTHFD2P1, DAW1, ADRB1, SYT12, RP11-350G24.2, NIFKP4, AC083899.1, SCUBE1, AC008686.1, RP11-628J14.1, RND1, ZNF578, CFAP157, SIX3, AC004386.4, AFMID, DOK2, CCNDBP1, RP11-503N18.5, SLC26A4,
LILRA5, SERAC1, ELAVL3, HINT3, PPIE, POU2F3, KB-1980E6.2, ZSWIM1, MAPKBP1, MDGA2, SULT1A1, AMER3, CICP27, H2BC26, C16orf54, TRIM72, MS4A2, ZNF333, TNIP3, PGBD4, ANKS4B, SUZ12P1, ZNF285, CCDC170, ANKRD13D,
CNR2, HMGN1P14, LGI1, IL1RAPL1, PCDHB1, EFR3B, LYPD4, ADAMTS18, PAX6, TCEANC, ZNF414, SIAE, GRIA4, MON1B, LRRC37A, PCDH17, ZNF652, FBXO48, SRGAP2B, BPNT1, FUT2, TBR1, AC002429.5, EMCN, RAB12,
ITGAX, RP5-928E24.4, GNPTAB, CSF2RA, CCNC, AC091493.1, ZNF268, ICA1L, SENP2, FKBP9P1, RIPPLY3, PTGIR, HIF3A, ZNF320, STK31, FMR1, C6orf132, DLX6, SLC16A10, PCDHGB6, KCNMB1, SCLY, RREB1, ZNF284, FAR2P1,
GPATCH2, PEAK3, ADPRHL1, RND2, DNAJB5P1, HOOK2, RSRC1, GDPGP1, ETV3, PSD4, CACNA1E, KXD1, CCL16, ASGR1, RP11-451G4.2, FBXL17, RP5-994D16.11, HAUS5, CRB1, ARK2C, MYH7B, RP1-34L19.1, SAMD12, MARVELD3, DNASE1,
METTL16, ELAPOR1, FGF18, OR8B5P, EMP2, ADNP, LTB4R, LLNLF-187D8.1, MIA2, ZBTB25, HTATSF1P1, GSTO2, BCDIN3D, SHISA9, TIMM50, BCL10, PCDH9, NOS1AP, PPM1N, TRIM41, NOVA2, AC074141.3, TIPE1, GAN, GRM3,
LRRC4C, FANCD2, TLCD2, STRIP2, EYA1, FGF8, RP1-296G17.3, DCAKD, U2AF1L4, FAM76A, DCUN1D3, GPR85, SLITRK2, MIGA1, NUGGC, TMEM41A, CNKSR2, MOBP, KCNMB4, KIF3B, MAS1, MS4A10, SLITRK4, FIS1, TMPRSS11B,
RPS6KA6, BTBD7P1, MEIOC, SP110, CACNA1A, RP11-113I24.1, TRMT9B, BLTP3A, SLC5A5, CCR4, DCP1A, DSTNP1, ERBB3, ZNF397, AICDA, NFATC3, DNAL1, UBTFL11, ZNF891, RP11-93O17.2, RP11-473P24.2, XKR4, NPFFR1, ZNF70, RP11-43P5.1,
SKIDA1, KCNJ3, VAMP2, FOXP2, IL5RA, ACSF3, DPP9, DOCK8, USP27X, PPARA, PDE11A, CTD-2369P2.10, SLC29A4, ASRGL1, NPAS3, PAK5, HNRNPA1P54, TNFRSF25, KLLN, PIGX, PPP1R9A, ANO5, SPATA4, SLC25A45, TEDDM1,
ABCD4, ARID3A, KCNJ15, TTI2, SLC15A1, NKAP, ERBB4, SCRG1, SLC24A4, TSPAN10, KLHL30, TRIM38, ST8SIA1, TOX4, RPLP0P2, KIAA1210, ZNF483, RP11-38O23.4, CD226, IRF4, UBTFL9, SDC3, ZNF286B, STAG2, STAR,
SRSF4, ONECUT2, PER2, DAAM1, GPR157, GSAP, NDRG2, LIPH, MYOG, RAD52, STARD9, XYLT2, LANCL3, POM121L9P, ZNF3, SLC25A16, TMEM107, GTF2IRD2, FGF12, KAT8, FCGR2A, IFNL3P1, AP1M1, SYCP3, SHOX

Transcription factor: GCM1 (GCM transcription factor 1)
